# Anophthalmia And Pulmonary Hypoplasia

Organism: Homo sapiens
Source: Harmonizome dataset DisGeNET Gene-Disease Associations
Set type: disease
Association: gene-disease associations curated from genetic association studies
Measurement: genetic association by data aggregation from genome-wide association and other genetic association studies

Genes (1228):
STRA6, DCTN4, ONECUT1, CAMP, AGO2, COPS6, CD47, HDAC1, SLIT2, SSTR4, ROCK1, LIN28B, GNAS, MAPK1, HSPA5, HMGN5, MSMB, RARB, S100A8, SMYD2, SERPINB7, CTTN, PCDH1, HNF1A, EIF4E,
KRT81, HCRTR1, DNMT1, PSPN, MAPKAPK2, GRHL2, ECM1, TTK, IL6ST, GNMT, GCA, USP9X, HMGB1, MDC1, LEP, AQP3, IL21R, PRMT5, ZNRD2, NOTCH3, AXL, ATP2B3, BRCA2, KL, NR3C2,
TTLL4, SAT1, CLIC3, IGF2BP2, UBE2C, TRAF2, PON2, FBP1, MAGEA3, TXNIP, ADCY3, DEFA1, PPP4C, CHEK2, PPM1A, IQGAP1, PECAM1, NR1H2, CDH3, HNRNPA1, COMMD3-BMI1, CDX2, FZD1, MUC17, BCAT2,
RICTOR, CALR, RPS27, EML1, SERPINB2, AKT1, FLOT2, VEGFD, FCGR3B, REG3G, IL6R, PLAUR, GDNF, ILF2, ABCC8, MST1, ITGB4, TPBG, PRKACB, GDE1, GPI, EIF4EBP1, HOXC8, IL2RB, HDAC3,
BECN1, GRAP2, RNF19A, CAPN1, HOXB9, LPAR2, RMC1, EPHA4, SMDT1, POSTN, ADRB2, RAB5A, ZHX2, CXCL8, STMN1, POU5F1, IFIT3, RPE65, DLG5, UCN, ESRP1, ALOX5AP, GLI1, USP44, CHEK1,
FEN1, ADAM8, MTA2, HCRT, RTL10, HCLS1, CCR2, TFPI2, DOK2, NUP160, PA2G4, KCNK2, NUCLEOLIN, FOLR1, SCN10A, LRPPRC, CCN4, TCF4, PRNP, WWTR1, DAB2, EPHA2, IGF2BP3, ABCC1, MTOR,
SENP1, MTDH, NLN, EIF4A1, SLC52A1, CD63, APP, KDM2B, KLK10, CD38, BTG1, CCND1, FUS, PAK1, CD151, PAK2, HDAC5, TRIM13, CCL4, DNER, F3, GPR42, ANXA1, FBXO3, AHNAK2,
PLIN2, ITGAX, ERN1, SAV1, DCLK1, PTTG1, MAZ, NTS, DUSP2, PSPH, IL1A, AHNAK, TLR7, SKAP2, CDO1, DEPTOR, NDRG1, SLC22A17, LDLR, KLK6, CDK9, SMN1, PSMA6, ERBB2, KLF6,
NECTIN1, ST13, SUMO1, GIPC1, MCOLN1, YWHAZ, RIPK2, CCN2, PIM3, MKNK1, H2BC12L, PROM1, TERT, GLUL, EMC3, GDF15, NEDD9, BDNF, EHF, IL7, MS4A1, CXCR6, DCK, CTSZ, CSTA,
KIF20A, MMUT, NR1I2, EPAS1, SFRP4, TEAD1, CYB5A, F9, PRMT1, ADAM12, WNK1, NTN1, PLG, TULP3, GOLM1, VEGFA, IDO1, EGR1, GLI2, HLA-A, REG1B, BPIFA2, MUCL3, SNAI1, ASPM,
BRD4, PER2, TM4SF18, YAP1, LIPE, ADM, ITGB1, MCM2, PIK3CD, P4HA1, POLR2D, TSLP, FCGRT, TICAM2, FGF19, PTF1A, PLAAT4, SLC2A1, DTNBP1, GGPS1, CALCRL, IL2, F2R, ABCC4, HRNR,
BNIP3L, NPY, TIMP2, TOP2A, ME2, CYP3A5, PSMD9, KRT16, MKNK2, FSCN1, ILK, PRSS1, ABO, E2F1, GLP1R, CCN1, PALLD, ATG4D, PRKAR1A, PGK1, TFPI, PHLDA2, TGIF1, MCTS1, PEBP1,
ITGAV, GOT1, SLC8A1, FCN2, CDC25C, RAF1, SPARCL1, ACE, CES2, MST1R, NSG2, DNMT3A, RNF43, PPP2R2A, BIRC2, RACK1, TRIM21, SSTR2, CSF3, ROBO4, BGN, SPARC, CYBB, GPC5, SMO,
MSI2, PMAIP1, FHL2, CCL2, LAMA3, GPC1, DPEP1, PALB2, NOP14, PCNA, HGD, CDC20, FSD1, PGAM1, NEDD4, IDO2, CA9, CCL20, MAP6, LILRB1, PIK3CA, CFLAR, MDM4, SDS, C6orf58,
MMP9, VASH2, WNT5A, GABPA, SIRT6, RAD51, S100A1, SDC2, RIGI, ENG, KRAS, AICDA, PKN1, SOCS3, F2RL1, TK1, PIGR, TRAF6, NR4A2, FYN, UCP1, EIF5A, WTAP, VAV3, ITGB6,
PPIA, TGFBR3, AKAP12, HHAT, TAT, ATG7, HMGA1, CDK5R2, VCAM1, TNF, ENDOD1, ROBO3, ARHGEF10, OSM, CFTR, TGFBR2, ITIH5, GAB2, PCDH10, PDPK1, MIA2, VWF, NMU, PRODH, PIM1,
MNAT1, CTLA4, ROS1, MAP1LC3B, C1GALT1, IL6, CHRM3, PTPRC, SLC16A1, FOXP2, STIM1, S100A11, MEIS1, ISG15, DEK, ABL2, CD40, FOXL1, FDPS, VPS51, CD44, CST7, BNIP3, ITGA1, SAA1,
ENO1, VTCN1, TGFB1, VAV1, PARP1, DSG2, BUB1, MFAP1, CD276, AFP, CBX7, DEFA1B, FGF10, PDCD1, CTRC, CXCR2, BRS3, CRKL, CIP2A, ALK, DEPDC1B, PACC1, DUSP1, IDUA, CHST15,
TM4SF1, FXYD3, PEAK1, CCND3, PTBP1, IL15, NFATC2, MAPK14, DHX9, PSG2, CLDN4, CDKN2B, CEACAM3, PDE4D, TP63, LGALS4, HSPA9, SCG2, ASS1, PDE8A, NELL1, SLURP1, ATP6V0D1, GPX4, CDKN3,
FES, HNRNPU, RPSA, RAC1, SIGLEC7, FERMT2, MAP4K4, SEMA4D, GSN, NEDD8, WDR5, GP2, SOCS1, CEBPB, OCIAD1, GEM, PLCD1, SMAD4, ID1, IL1R2, DCX, LOXL2, CDH10, CFL1, GAPDH,
ALB, ACE2, TMEM238L, VEGFC, LOC105375355, RO60, FGF7, PSIP1, HIF1A, CD9, MYD88, ZEB2, SPOCK1, PVR, COL1A1, IL33, CEACAM7, SMAD2, KAT2A, AHR, MUC2, SLC6A14, CCK, VCAN, AP1S3,
EIF4A2, LAT, DNMT3B, ZEB1, FHIT, GLUD1, HP, FLI1, ADAM10, NUPR1, GALNT3, ITGA11, EI24, WEE1, PBK, KRT20, MCAM, MCAT, CAPN3, PRDM1, DMKN, TMED7-TICAM2, TPMT, KIT, SERPINF1,
FAP, TNFRSF10B, CAV1, L1CAM, AGR2, APOE, MMP7, FOXP3, GOT2, MAP2K4, PGPEP1, ASH2L, ANXA2, HNF1B, SYT1, HYAL2, CEBPA, DYRK1A, CD101, KCNK1, BAP1, IL4, IKBKE, TNFRSF11B, KDR,
MCL1, IL1B, LPCAT2, IFI27, CLU, PRL, NAE1, EIF4G1, PITPNM3, YY1, VSIR, PYY, INSM1, HMMR, SYP, NOS2, CXCL10, MPP7, CTNNB1, UVRAG, MYC, LONP1, CXCL9, CHKA, FASTKD2,
SRPX2, DKK2, IFNG, EIF5A2, LGALS1, PIK3R1, FZD5, MINDY4, WNT11, RRM1, AHSA1, LAPTM4B, CSF1R, CD163, KRT19, KLF9, RRM2, MIA, STXBP3, RNF2, NT5E, NECTIN2, ATG5, SCT, PAF1,
MAP3K20, CCNG1, MDM2, CREBBP, PUM1, STK33, SYCE1L, ARSA, EDIL3, FGFR2, INPP5D, CCDC68, LGALS3BP, PDCD4, RAB23, PHLPP1, CDKN2D, PLAC8, FOXA2, ARHGEF7, DRD2, EPHB4, LAMB3, PPARG, PRDX1,
XRCC5, CSDE1, RPL15, SLC17A5, GPRC5A, ALDH1A1, CUX1, ABCC3, WWP2, TFEB, FAS, PGD, PPP1R2C, NR1H4, ROCK2, GNAI2, HSP90AA1, THAP9, MBD2, CX3CR1, PRKD1, TBX4, MUC20, STN1, ATP2B1,
HDAC2, UBD, SETD2, EPCAM, MZB1, PLAU, EZH2, MSX2, FOXO3, FN1, GFI1, KCNN4, TRPC3, THBS2, SMN2, FABP4, MUC13, TCF7, KDM3A, SCTR, ADAM17, CXCL1, SEMG1, HPGD, NFAT5,
RUNX2, PON1, PTK2, TP53, FOXM1, ETS1, ROR2, KLF5, MAP2K1, CSF2, XAF1, SOS1, BHLHA15, ARR3, COL11A2, SLC35F6, HSPA14, PRRX1, LOX, PCDHAC2, CCKBR, JAK1, CPB1, STAT5A, CHD7,
TNFSF4, ATN1, CDK5R1, EPO, JUN, NT5C1A, PAX6, HK1, QSOX1, SPP1, CD36, SUFU, CAPN2, SOX11, PALD1, OPN4, LEMD2, YBX1, ABCB6, PAFAH1B2, AGTR2, ZFP36L2, CD80, CDC42, WIPF1,
TGFB2, SACK1B, LAMTOR5, SMAD3, NR1I3, UBE2S, DLL4, MSLN, NFATC1, HES1, RARA, MUC5AC, RGL2, SLC29A1, EGFR, TNS3, FSD1L, CLMB, PRELP, CCAR2, CETN1, PRAG1, BIRC7, ANGPT2, MUC1,
MMP1, IKBKB, HHIP, NES, IL12A, ADAM9, CXADR, FBXW7, LTBP2, TCF3, PAK4, ADAM15, TGFBI, NBN, ESR2, CDK5, CD34, RACGAP1, ARHGEF15, SHBG, APOB, BTN3A3, PNPLA2, MRC1, BTNL9,
TGM2, MMP10, ADRA1A, CNN2, GATA1, LAMP1, COMMD7, GPR55, CD24, PTEN, NRP1, TIMP1, LCN2, NOTCH1, NEU2, HSF1, PODXL, FUT3, PFN1, PHB1, CDK4, CDK6, TRPM7, DDX3X, PIK3CG,
SREBF1, TWIST1, OGA, CHGB, MEN1, POLDIP2, TMPO, TAS2R10, CEL, TNFRSF9, ATM, WNT1, JAG2, BCL2, UHMK1, DAG1, MMP2, CDC6, XPO1, SQSTM1, VMP1, RELA, ELAVL2, MCIDAS, CD177,
KRT17, NRG1, SIN3B, EGF, WNT7B, HEATR1, HOXB7, FUT4, IRAK4, AQP1, KCNJ16, PLP1, BCL9L, RIDA, SLC7A5, BTN3A2, GRB2, GTF2H1, TACR1, RASGRF1, MEPE, GPR68, GPX1, HSPD1, SLC16A3,
FABP5, PTGS2, TMPRSS4, FOLH1, STAT5B, GAD1, SALL4, PPARD, HNF4A, PAX2, CYRIB, APEX1, SLC16A4, GPT, ACVR1C, KHSRP, PRPF31, NFKBIA, TRPM2, CNR1, S100A9, SMAD7, MDK, FASN, CXCR4,
BHLHE41, JAK2, ASCC1, NCOA3, CD68, HSPE1, SLC28A1, PKHD1, CDC25B, EDNRA, IGF1, GCG, P2RY4, ATF3, IER3, SOX18, KIF21A, BRD2, CTSB, IL24, CXCL12, SRC, CCR9, DKK3, IGF1R,
DKK1, PIN1, SDC1, IMP3, HAT1, ZNF451, IGFBP3, IGFBP5, LAMC2, ADIPOQ, CXCR3, SIRT1, ANTXR1, DCTN6, S100PBP, MUC4, PRKACA, CX3CL1, CCR6, EZR, ZIC2, CERK, RBP4, CCL8, C1QBP,
TIAM1, C1GALT1C1, MYOF, HNRNPA2B1, KLHL1, MYOZ3, CHRNA7, MAPK3, TBK1, INSR, BIRC5, SHH, NTSR1, EFNB2, EPHB2, S100B, SEMA3C, MSH3, TFF1, LIMS1, RAB31, CRABP2, NGF, PLCD3, PAEP,
PIK3CB, CDH17, HDAC4, GAP43, POLE, OGT, UBL4A, PF4V1, CDC25A, ALDH7A1, AIMP1, IL23A, AIMP2, TRIM29, HTATIP2, TAPBP, VGF, ARSH, FOSL1, HAS2, HK2, RITA1, TNFSF10, TNFRSF10A, KDM6A,
PRDM14, IDH1, CCL7, AURKB, TFAP2C, HDAC6, VIM, IL22, ZNF331, YME1L1, S100A6, MUC16, ATP2B2, TTR, SP1, RET, EYA4, ST6GAL1, GATA6, RERE, CTSE, PRSS2, PNKD, PKM, EIF2AK3,
PCBP2, HGF, STK11, CDK14, SKP2, S100A4, PPP3CA, KMT2D, GORASP1, NOSTRIN, SOAT1, MAPK8, AKT2, WNK2, MMP14, LIF, SOX4, BTF3, ESR1, IGF2, TMED7, FGFR4, LASP1, FER, CD82,
NTF3, ACYP2, SQLE, KHDRBS1, AREG, PMS2, GABRP, SLC12A9, ANO1, ITGA3, MAP4K5, MAPKAPK3, TSPO, THY1, BRCA1, NUDT1, BGLAP, SOX2, CUZD1, AGER, CRLF3, NTRK1, BAG3, ABCG1, PARG,
CMA1, MTSS1, SLC28A3, SEC11C, CADM4, USP5, ZG16B, BMI1, CEMIP, FAAH, NADK, NFE2L2, SLC5A5, MT-CO2, SOX9, ARID1A, NUP62, RASSF6, RNASE3, IRF9, XBP1, FEZF1, SPPL3, MVP, GCHFR,
OSMR, TNFRSF1B, MLH1, LRG1, SERP1, CKAP4, MAP3K8, STAT3, BRAF, ST14, TLR1, FRAT1, PDX1, TUG1, PDCD1LG2, REG4, CDCA5, GAL, DDR1, NFKB1, HMGA2, RALGDS, CD274, CASR, IMMP2L,
LGR5, MMRN1, GBP1, FGFR1, AKR1B10, MPEG1, TGFBR1, TNFSF13B, SFXN1, EREG, ITGA5, CRK, OPRM1, LGALS3, KLF4, KDM6B, FOXO1, GSK3B, AMH, KLF10, SPG7, CRP, TNC, ANXA10, SET,
CDKN1A, ERBB3, LGMN, ATL2, ATR, ROBO2, NOX4, ACKR3, MAP3K10, CCR5, CILK1, LUM, HMOX1, ABCC2, BBC3, GOLPH3, HRAS, TNFSF13, CXCL5, ROBO1, MAP2K7, CDK1, ADRA2B, CEACAM5, CDH2,
LOC102724334, SPRY2, AZGP1, PLD1, TAGLN2, ECT2, NOTCH4, MDH1, CDH1, AURKA, NAF1, REG1A, HNRNPK, CLSTN3, SERPINB5, ACTB, CDK7, CCL18, PARPBP, HHLA2, IGFBP2, LDHB, USP21, EPS8, APRT,
FCGR3A, SERPINE1, WIF1, CHUK, MET, PLEC, PTCH1, ASPH, PDHX, CDKN2A, CDH15, HLA-G, XIAP, ABCG2, FOXC2, CBL, CASP1, AGTR1, DSG3, MLYCD, GRK3, MYBL2, SMUG1, BTK, CCL5,
HLA-DRB1, NOTCH2, TGFA

Link: https://www.disgenet.org/browser/0/1/0/C1832661
